Organism: Saccharomyces cerevisiae S288C
Source: Gene Ontology annotations
Aspect: molecular function
Evidence codes: IBA biological aspect of ancestor; IDA direct assay; IEA electronic annotation; IGI genetic interaction; IMP mutant phenotype

Genes annotated directly (3):
- MGL2 (putative carboxylic ester hydrolase): enables, IDA PMID:26991558; IGI with YJU3 PMID:26991558; IMP PMID:26991558; IEA; 1 more
- ROG1: enables, IDA PMID:25433290; IBA
- YJU3: enables, IMP PMID:20554061; IEA; IBA

Genes annotated directly: enables, IBA (6):
- EEB1 (medium-chain fatty acid ethyl ester synthase/esterase)
- EHT1 (medium-chain fatty acid ethyl ester synthase/esterase)
- LDH1
- YDL057W (uncharacterized protein)
- YDL109C
- YDR444W (putative hydrolase)

GO term: monoacylglycerol lipase activity
Catalysis of the reaction: a monoacylglycerol + H2O = a fatty acid + glycerol + H+.
Identifier: GO:0047372
Parent terms: is a lipase activity; is a carboxylic ester hydrolase activity
